# FLUAZINAM

Organism: Homo sapiens
Source: DGIdb

Targets (5):
- EYA2 (EYA transcriptional coactivator and phosphatase 2): DTC
- AR (androgen receptor): DTC
- SMAD3 (SMAD family member 3): DTC
- VDR (vitamin D receptor): DTC
- NR1H4 (nuclear receptor subfamily 1 group H member 4): DTC
